Organism: Homo sapiens
Source: Harmonizome dataset GO Biological Process Annotations
Set type: biological process
Association: gene-biological process associations from curated gene annotations
Measurement: association by literature curation

Genes (66):
- PSMA5 (proteasome 20S subunit alpha 5)
- PSME2 (proteasome activator subunit 2)
- MUC1 (mucin 1, cell surface associated)
- UBC (ubiquitin C)
- PSMB1 (proteasome 20S subunit beta 1)
- PSMA6 (proteasome 20S subunit alpha 6)
- CDKN1A (cyclin dependent kinase inhibitor 1A)
- PSME4 (proteasome activator subunit 4)
- GTSE1 (G2 and S-phase expressed 1)
- TP53 (tumor protein p53)
- PSMC5 (proteasome 26S subunit, ATPase 5)
- PSMD11 (proteasome 26S subunit, non-ATPase 11)
- PSMA8 (proteasome 20S subunit alpha 8)
- PSMB10 (proteasome 20S subunit beta 10)
- PSMD2 (proteasome 26S subunit ubiquitin receptor, non-ATPase 2)
- UBB (ubiquitin B)
- PSMA1 (proteasome 20S subunit alpha 1)
- CASP2 (caspase 2)
- PSMB7 (proteasome 20S subunit beta 7)
- PSMD6 (proteasome 26S subunit, non-ATPase 6)
- PSMD1 (proteasome 26S subunit, non-ATPase 1)
- GML (glycosylphosphatidylinositol anchored molecule like)
- PSME1 (proteasome activator subunit 1)
- PSMA3 (proteasome 20S subunit alpha 3)
- PSMD13 (proteasome 26S subunit, non-ATPase 13)
- MDM2 (MDM2 proto-oncogene)
- PSMD14 (proteasome 26S subunit, non-ATPase 14)
- PSMC1 (proteasome 26S subunit, ATPase 1)
- PSMA7 (proteasome 20S subunit alpha 7)
- PSMA2 (proteasome 20S subunit alpha 2)
- PIDD1 (p53-induced death domain protein 1)
- PSME3 (proteasome activator subunit 3)
- PSMD3 (proteasome 26S subunit, non-ATPase 3)
- PSMC6 (proteasome 26S subunit, ATPase 6)
- CRADD (CARD and death domain containing adaptor protein)
- PSMB6 (proteasome 20S subunit beta 6)
- PSMD8 (proteasome 26S subunit, non-ATPase 8)
- COP1 (COP1 E3 ubiquitin ligase)
- RPS27A (ribosomal protein S27a)
- PSMB8 (proteasome 20S subunit beta 8)
- PSMD5 (proteasome 26S subunit, non-ATPase 5)
- CDKN1B (cyclin dependent kinase inhibitor 1B)
- PSMB4 (proteasome 20S subunit beta 4)
- PSMD10 (proteasome 26S subunit, non-ATPase 10)
- PSMB9 (proteasome 20S subunit beta 9)
- PSMD9 (proteasome 26S subunit, non-ATPase 9)
- PSMF1 (proteasome inhibitor subunit 1)
- UBA52 (ubiquitin A-52 residue ribosomal protein fusion product 1)
- PSMC4 (proteasome 26S subunit, ATPase 4)
- PSMD7 (proteasome 26S subunit, non-ATPase 7)
- PSMB11 (proteasome subunit beta 11)
- PSMC2 (proteasome 26S subunit, ATPase 2)
- CDK2 (cyclin dependent kinase 2)
- PSMD12 (proteasome 26S subunit, non-ATPase 12)
- PSMC3 (proteasome 26S subunit, ATPase 3)
- PSMD4 (proteasome 26S subunit ubiquitin receptor, non-ATPase 4)
- CHEK2 (checkpoint kinase 2)
- PSMB2 (proteasome 20S subunit beta 2)
- ATM (ATM serine/threonine kinase)
- PML (PML nuclear body scaffold)
- PSMA4 (proteasome 20S subunit alpha 4)
- TRIAP1 (TP53 regulated inhibitor of apoptosis 1)
- PSMB5 (proteasome 20S subunit beta 5)
- PSMB3 (proteasome 20S subunit beta 3)
- PRKDC (protein kinase, DNA-activated, catalytic subunit)
- SOX4 (SRY-box transcription factor 4)

Gene set: signal transduction involved in mitotic dna integrity checkpoint
Any intracellular signal transduction that is involved in mitotic DNA integrity checkpoint. (Gene Ontology, GO_1902403)
Link: http://amigo.geneontology.org/amigo/term/GO:1902403
